venous endothelial cell differentiation
Sus scrofa, Gene Ontology annotations

The process in which a relatively unspecialized endothelial cell acquires specialized features of a venous endothelial cell, a thin flattened cell that lines the inside surfaces of veins.

Identifier: GO:0060843
Parent terms: is a blood vessel endothelial cell differentiation
Aspect: biological process
Evidence codes: IEA electronic annotation

Genes annotated directly (1):
- NOTCH1 (notch receptor 1): involved in, IEA
